Relations of Homo sapiens PRKAR2A-AS1 in curated interaction databases, through Pathway Commons

PRKAR2A-AS1 interacts with DDX39A (BioGRID) [PMID 32393512].